# Parathyroid Neoplasms

Organism: Rattus norvegicus
Source: Rat Genome Database disease ontology annotations
Evidence codes: ISO sequence orthology

Tumors or cancer of the PARATHYROID GLANDS.

Genes annotated directly (3):
- Vdr (vitamin D receptor): susceptibility, ISO PMID:9070272
- Cdc73 (cell division cycle 73): ISO from CTD; ISO PMID:14585940
- Pth (parathyroid hormone): ISO PMID:23534747

Further genes annotated to more specific terms (1):
- Men1 (menin 1)

Identifier: DOID:9004331
Synonyms: parathyroid gland neoplasm; parathyroid neoplasm
Parent terms: is a parathyroid gland disease; is a Head and Neck Neoplasms; is a Endocrine Gland Neoplasms
Child terms with annotated genes: parathyroid gland benign neoplasm (2); Hyperparathyroidism 2 (1); Parathyroid Cancer (1)
